# calcium activated phosphatidylcholine scrambling

Organism: Mus musculus
Source: Gene Ontology annotations
Aspect: biological process
Evidence codes: IBA biological aspect of ancestor; IDA direct assay; IEA electronic annotation; ISO sequence orthology; ISS sequence or structural similarity

The movement of a population of phosphatidylcholine molecules from one leaflet of the plasma membrane bilayer to the opposite leaflet as a result of a calcium stimulus.

Genes annotated directly (6):
- Ano3 (anoctamin 3): acts upstream of or within, IDA (occurs in fetal thymocyte) PMID:23532839
- Ano4 (anoctamin 4): acts upstream of or within, IDA (occurs in fetal thymocyte) PMID:23532839
- Ano6 (anoctamin 6): acts upstream of or within, IDA (occurs in fetal thymocyte) PMID:23532839 | involved in, IBA
- Ano7 (anoctamin 7): acts upstream of or within, IDA (occurs in fetal thymocyte) PMID:23532839
- Ano9 (anoctamin 9): acts upstream of or within, IDA (occurs in fetal thymocyte) PMID:23532839
- Plscr4 (phospholipid scramblase 4): involved in, ISS; IEA; ISO

Identifier: GO:0061590
Parent terms: is a calcium activated phospholipid scrambling
